# proteosome-associated autoinflammatory syndrome 4

Organism: Rattus norvegicus
Source: Rat Genome Database disease ontology annotations
Evidence codes: ISO sequence orthology

A proteasome-associated autoinflammatory syndrome that is characterized by onset of panniculitis and erythematous skin lesions in early infancy with variable features of lymphadenopathy, myositis, delayed motor and speech development and autoimmune features and that has material basis in compound heterozygous mutation in the PSMG2 gene on chromosome 18p11.

Genes annotated directly (1):
- Psmg2 (proteasome assembly chaperone 2): ISO from OMIM; ISO from ClinVar PMID:16199547

Identifier: DOID:0060915
Synonyms: PRAAS4; PROTEASOME-ASSOCIATED AUTOINFLAMMATORY SYNDROME 4; PSMG2-RELATED CONDITION
Parent terms: is a autosomal recessive disease; is a proteasome-associated autoinflammatory syndrome
